Gene list: MP_ABNORMAL_THROMBOXANE_LEVEL
Species: Mus musculus
Database: MSigDB 2026.2.Mm, Mammalian Phenotype Ontology
Description: anomalous concentration in the body of any of several compounds, originally derived from prostaglandin precursors in platelets, that stimulate aggregation of platelets and constriction of blood vessels
Exact source: MP:0009818

Members (7):
Alox5 Tbxa2r Ptgis Alox5ap Ptgir Ptgs1 Fads2
